Compound: NVP-TAE684
Species: Homo sapiens
Database: DSigDB
Evidence: PubChem bioassay activity

Targets (1):
- YES1 (YES proto-oncogene 1, Src family tyrosine kinase): Potency 0.0055 uM
